GO term: cell-cell junction maintenance
Species: Mus musculus
Database: Gene Ontology annotations
Description: The maintenance of junctions between cells.
Identifier: GO:0045217
Synonyms: intercellular junction maintenance
Parent terms: is a cell junction maintenance; is a cell-cell junction organization
Child terms with annotated genes: desmosome maintenance (3); adherens junction maintenance (9); paranodal junction maintenance (3)
Aspect: biological process
Evidence codes: IBA biological aspect of ancestor; IDA direct assay; IEA electronic annotation; IMP mutant phenotype; ISO sequence orthology

Genes annotated directly (8):
- Cd177 (CD177 antigen): involved in, IBA; ISO
- Lypd10 (Ly6/PLAUR domain containing 10): involved in, ISO
- Lypd11 (Ly6/PLAUR domain containing 11): involved in, ISO
- Mpz (myelin protein zero): acts upstream of or within, IMP PMID:11749037
- Pard6a (par-6 family cell polarity regulator alpha): involved in, IDA PMID:10954424
- Prtn3 (proteinase 3): involved in, ISO
- Shroom2 (shroom family member 2): acts upstream of or within, IDA PMID:17666436
- Vdr (vitamin D (1,25-dihydroxyvitamin D3) receptor): acts upstream of or within, ISO

Genes annotated directly: involved in, IEA; ISO (5):
Kirrel1, Csf1r, F2r, F2rl1, Cldn3

Further genes annotated to more specific terms (15):
- Pkp2 (plakophilin 2)
- Whrn (whirlin)
- Pkp1 (plakophilin 1)
- Epb41l3 (erythrocyte membrane protein band 4.1 like 3)
- Cntnap1 (contactin associated protein-like 1)
- Afdn (afadin, adherens junction formation factor)
- Kifc3 (kinesin family member C3)
- Inava (innate immunity activator)
- Tjp1 (tight junction protein 1)
- Plekha7 (pleckstrin homology domain containing A7)
- Camsap3 (calmodulin regulated spectrin-associated protein family, member 3)
- Dsp (desmoplakin)
- Dsc1 (desmocollin 1)
- Mtss1 (MTSS I-BAR domain containing 1)
- Fermt2 (fermitin family member 2)
